GO term: ABC-type D-methionine transporter activity
Species: Pseudomonas aeruginosa PAO1
Database: Gene Ontology annotations
Description: Enables the transfer of a solute or solutes from one side of a membrane to the other according to the reaction: ATP + H2O + D-methionine(out/in) = ADP + phosphate + D-methionine(in/out).
Identifier: GO:0033232
Parent terms: is a ABC-type amino acid transporter activity; is a ATPase-coupled carboxylic acid transmembrane transporter activity; is a D-amino acid transmembrane transporter activity; is a methionine transmembrane transporter activity
Aspect: molecular function
Evidence codes: IEA electronic annotation

Genes annotated directly (2):
- PA2350 (methionine ABC transporter ATP-binding protein): enables, IEA
- PA5503 (ABC transporter ATP-binding protein): enables, IEA
